CPSF4
Homo sapiens, Enrichr library BioPlex 2017

Set type: proteins that physically interact with the named protein or belong to its complex
Resource: http://bioplex.hms.harvard.edu/

Genes (17):
- JMJD6 (jumonji domain containing 6, arginine demethylase and lysine hydroxylase)
- TTYH1 (tweety family member 1)
- SYMPK (symplekin scaffold protein)
- WDR33 (WD repeat domain 33)
- CPSF2 (cleavage and polyadenylation specific factor 2)
- P4HA2 (prolyl 4-hydroxylase subunit alpha 2)
- ZC3H18 (zinc finger CCCH-type containing 18)
- KLK6 (kallikrein related peptidase 6)
- CSTF2 (cleavage stimulation factor subunit 2)
- CPSF1 (cleavage and polyadenylation specific factor 1)
- FIP1L1 (factor interacting with PAPOLA and CPSF1)
- ANKRD49 (ankyrin repeat domain 49)
- EAF1 (ELL associated factor 1)
- HTRA4 (HtrA serine peptidase 4)
- CPSF3 (cleavage and polyadenylation specific factor 3)
- SMYD2 (SET and MYND domain containing 2)
- LZTS2 (leucine zipper tumor suppressor 2)
